Gene list: atrioventricular block
Species: Homo sapiens
Database: Harmonizome dataset HPO Gene-Disease Associations
Description: A heart conduction disease that is characterized by the impairment of the conduction between the atria and ventricles of the heart. (Human Disease Ontology, DOID_0050820)
Link: http://compbio.charite.de/hpoweb/showterm?id=HP:0001678
Set type: phenotype
Association: gene-phenotype associations by mapping disease genes to disease phenotypes
Measurement: association by data aggregation

Genes (12):
AGXT, DMPK, EMD, GJA1, GJA5, GPD1L, KCNJ5, PRKAG2, PTPN11, SCN4B, SCN5A, SLC25A20
